Relations of Homo sapiens TSHZ3 in MSigDB transcription factor motif sets, through Pathway Commons

TSHZ3 has its expression controlled by AR; CEBPA; CEBPB; CEBPD; DBP; EN1; ETS1; FOXA1; FOXA2; FOXC1; FOXF2; FOXL1; FOXO1; HNF4A; HOXA4; HSF1; LEF1; LHX3; MEIS1; NHLH1; ONECUT1; SMAD3; STAT5A.